Organism: Rattus norvegicus
Source: Alliance of Genome Resources disease annotations
Evidence codes: IEA electronic annotation

Associated genes (1):
- Tbc1d20 (TBC1 domain family, member 20): implicated via orthology, IEA based on TBC1D20 (Hsa), Tbc1d20 (Mmu)

Disease: Warburg micro syndrome 4
A Warburg micro syndrome that has material basis in autosomal recessive inheritance of homozygous or compound heterozygous mutation in the TBC1D20 gene on chromosome 20p13.
Identifier: DOID:0110719
Synonyms: micro syndrome 4; WARBM4
Parent terms: is a Warburg micro syndrome
